GO term: exploration behavior
Species: Canis lupus familiaris
Database: Gene Ontology annotations
Description: The specific behavior of an organism in response to a novel environment or stimulus.
Identifier: GO:0035640
Synonyms: exploration behaviour; exploratory behavior; exploratory behaviour
Parent terms: is a behavior
Child terms with annotated genes: locomotory exploration behavior (6)
Aspect: biological process
Evidence codes: IEA electronic annotation; ISS sequence or structural similarity

Genes annotated directly (1):
- HTR1A (5-hydroxytryptamine receptor 1A): involved in, ISS

Genes annotated directly: involved in, IEA (6):
- CHRD (chordin)
- JPH3 (junctophilin 3)
- LRRK2 (leucine rich repeat kinase 2)
- NOG (noggin)
- SHANK3 (SH3 and multiple ankyrin repeat domains 3)
- SLC1A1 (solute carrier family 1 member 1)

Further genes annotated to more specific terms (4):
APOE, CRBN, DRD4, NLGN2
